Disease: adult respiratory distress syndrome
Species: Homo sapiens
Database: Alliance of Genome Resources disease annotations
Description: A respiratory failure that results from diffuse injury to the endothelium of the lung (as in sepsis, chest trauma, massive blood transfusion, aspiration of the gastric contents, or pneumonia) and is characterized by pulmonary edema with an abnormally high amount of protein in the edematous fluid and by difficult rapid breathing and hypoxemia.
Identifier: DOID:11394
Synonyms: Acute Respiratory Distress Syndrome; adult RDS; ARDS; ARDSs, Human; Human ARDS; non-cardiogenic pulmonary edema
Parent terms: is a respiratory failure; is a syndrome
Evidence codes: IAGP association of genotype and phenotype; IDA direct assay; IEA electronic annotation; IEP expression pattern; IMP mutant phenotype

Associated genes (52):
- MYLK (myosin light chain kinase): implicated, IAGP PMID:18828194
- GC (GC vitamin D binding protein): marker, IEP PMID:2432615
- TNFRSF1A (TNF receptor superfamily member 1A): marker, IEP PMID:21283009
- IL15 (interleukin 15): marker, IEP PMID:21062445
- CXCL10 (C-X-C motif chemokine ligand 10): implicated via orthology, IEA based on Cxcl10 (Rno)
- SFTPC (surfactant protein C): implicated, IDA PMID:9720777 | marker, IEP PMID:17662121
- C5 (complement C5): implicated via orthology, IEA based on C5 (Rno) | marker, IEP PMID:3264125; IEP PMID:3826891
- MIR223 (microRNA 223): marker, IEP PMID:28931657
- PLA2G2A (phospholipase A2 group IIA): marker, IEP PMID:22173044
- SFTPA1 (surfactant protein A1): marker, IEP PMID:10588595; IEP PMID:17662121
- IL10 (interleukin 10): marker via orthology, IEA based on Il10 (Rno)
- SERPINA3 (serpin family A member 3): implicated via orthology, IEA based on Serpina3n (Rno) | marker, IEP PMID:2432615
- RAMP2 (receptor activity modifying protein 2): marker via orthology, IEA based on Ramp2 (Rno)
- SFTPD (surfactant protein D): marker, IEP PMID:10588595
- LEP (leptin): implicated, IDA PMID:21317313
- CXCL8 (C-X-C motif chemokine ligand 8): implicated, IAGP PMID:22897124
- LBP (lipopolysaccharide binding protein): marker via orthology, IEA based on Lbp (Rno)
- MBL2 (mannose binding lectin 2): implicated, IAGP PMID:17133182
- PLAU (plasminogen activator, urokinase): implicated, IAGP PMID:17994220
- SERPINE1 (serpin family E member 1): marker, IEP PMID:17667242; IEP PMID:16284739
- MUC1 (mucin 1, cell surface associated): marker, IEP PMID:16779848
- LTA (lymphotoxin alpha): implicated, IAGP PMID:16135717
- CXCL5 (C-X-C motif chemokine ligand 5): marker, IEP PMID:8810593
- HMOX1 (heme oxygenase 1): implicated, IAGP PMID:19526221
- TNF (tumor necrosis factor): marker, IEP PMID:21062445 | implicated, IAGP PMID:16135717
- MMP9 (matrix metallopeptidase 9): marker, IEP PMID:21211006
- C3 (complement C3): marker, IEP PMID:2784515; IEP PMID:3826891
- C3AR1 (complement C3a receptor 1): implicated via orthology, IEA based on C3ar1 (Rno)
- RIPK3 (receptor interacting serine/threonine kinase 3): marker, IEP PMID:31080811
- IL1RN (interleukin 1 receptor antagonist): marker, IEP PMID:8686976; IEP PMID:8810593 | implicated via orthology, IEA based on Il1rn (Rno)
- PPBP (pro-platelet basic protein): marker, IEP PMID:8498526
- NPPB (natriuretic peptide B): marker, IEP PMID:23837838
- SFTPB (surfactant protein B): implicated, IAGP PMID:14718442; IAGP PMID:15190959 | marker, IEP PMID:17662121; IEP PMID:9351625
- MFN1 (mitofusin 1): marker via orthology, IEA based on Mfn1 (Rno)
- SOD2 (superoxide dismutase 2): marker via orthology, IEA based on Sod2 (Rno)
- AGER (advanced glycosylation end-product specific receptor): marker via orthology, IEA based on Ager (Rno)
- CX3CL1 (C-X3-C motif chemokine ligand 1): marker via orthology, IEA based on Cx3cl1 (Rno)
- TBXA2R (thromboxane A2 receptor): implicated via orthology, IEA based on Tbxa2r (Rno)
- AMBP (alpha-1-microglobulin/bikunin precursor): implicated, IDA PMID:15710155
- PDPN (podoplanin): marker via orthology, IEA based on Pdpn (Rno)
- THBD (thrombomodulin): marker via orthology, IEA based on Thbd (Rno)
- PSMB9 (proteasome 20S subunit beta 9): marker, IEP PMID:22363101
- TNFRSF1B (TNF receptor superfamily member 1B): implicated, IMP PMID:19916860
- HSPA4 (heat shock protein family A (Hsp70) member 4): implicated via orthology, IEA based on Hspa4 (Rno)
- MIR155 (microRNA 155): marker, IEP PMID:28125526
- C5AR1 (complement C5a receptor 1): implicated via orthology, IEA based on C5ar1 (Rno)
- IL1B (interleukin 1 beta): marker, IEP PMID:18065658; IEP PMID:8810593
- EDN1 (endothelin 1): marker, IEP PMID:8256914 | marker via orthology, IEA based on Edn1 (Rno)
- F3 (coagulation factor III, tissue factor): marker, IEP PMID:10528607
- HBB (hemoglobin subunit beta): implicated, IDA PMID:39421542
- ICAM1 (intercellular adhesion molecule 1): marker, IEP PMID:19858233
- IL9 (interleukin 9): marker, IEP PMID:21062445
